# T-cell adult acute lymphocytic leukemia

Organism: Caenorhabditis elegans
Source: Alliance of Genome Resources disease annotations
Evidence codes: IEA electronic annotation

An adult acute lymphocytic leukemia occurring in adults and that has material basis in T cells.

Associated genes (3):
- rig-6 (Contactin rig-6): implicated via orthology, IEA based on Cntn2 (Mmu)
- zag-1 (Zinc finger E-box-binding homeobox protein zag-1): implicated via orthology, IEA based on Zeb2 (Mmu)
- zig-4 (Zwei Ig domain protein zig-4): implicated via orthology, IEA based on Cntn2 (Mmu)

Identifier: DOID:5602
Synonyms: acute adult T-cell leukemia-lymphoma; adult precursor T lymphoblastic leukemia
Parent terms: is a T-cell acute lymphoblastic leukemia; is a adult acute lymphocytic leukemia
